# PD226499

Organism: Homo sapiens
Source: Probes & Drugs

Targets (16):
- KMT2A (lysine methyltransferase 2A): biochemical pActivity 4.55
- ALOX15 (arachidonate 15-lipoxygenase): biochemical pActivity 5.2
- FFP: biochemical pActivity 4.9
- IMPA1 (inositol monophosphatase 1): biochemical pActivity 4.55
- KDM4E (lysine demethylase 4E): biochemical pActivity 4.55
- RXFP1 (relaxin family peptide receptor 1): biochemical pActivity 4.55
- HSD17B10 (hydroxysteroid 17-beta dehydrogenase 10): biochemical pActivity 5.05
- TDP1 (tyrosyl-DNA phosphodiesterase 1): biochemical pActivity 4.85
- FBXO3 (F-box protein 3): biochemical pActivity 4.95
- HPGD (15-hydroxyprostaglandin dehydrogenase): biochemical pActivity 4.85
- LMNA (lamin A/C): biochemical pActivity 4.45
- MEN1 (menin 1): biochemical pActivity 4.55
- TGR: biochemical pActivity 4.65
- MAPT (microtubule associated protein tau): biochemical pActivity 4.8
- ALDH1A1 (aldehyde dehydrogenase 1 family member A1): biochemical pActivity 5.35
- HTT (huntingtin): biochemical pActivity 4.45
